t-UTP complex
Macaca mulatta, Gene Ontology annotations

A protein complex that forms a subcomplex of the 90S preribosome and is required for the subsequent assembly of the rest of the preribosome. In S. cerevisiae, it is composed of Utp5p, Utp4p, Nan1p, Utp8p, Utp9p, Utp10 and Utp15p.

Identifier: GO:0034455
Synonyms: Nan1p-containing subcomplex of 90S preribosome
Parent terms: is a nuclear protein-containing complex; part of nucleolus
Aspect: cellular component
Evidence codes: IBA biological aspect of ancestor; IEA electronic annotation

Genes annotated directly (2):
- NOL11 (nucleolar protein 11): part of, IEA
- UTP4 (UTP4 small subunit processome component): part of, IEA; IBA
